# calcium ion import into sarcoplasmic reticulum

Organism: Gallus gallus
Source: Gene Ontology annotations
Aspect: biological process
Evidence codes: IEA electronic annotation; ISS sequence or structural similarity

The directed movement of calcium ions into a sarcoplasmic reticulum.

Genes annotated directly (2):
- ATP2A1 (ATPase, Ca++ transporting, cardiac muscle, fast twitch 1): involved in, ISS
- ATP2A2 (ATPase sarcoplasmic/endoplasmic reticulum Ca2+ transporting 2): involved in, IEA

Identifier: GO:1990036
Parent terms: is a intracellular transport; is a sarcoplasmic reticulum calcium ion transport
